Organism: Homo sapiens
Source: Harmonizome dataset DisGeNET Gene-Disease Associations
Set type: disease
Association: gene-disease associations curated from genetic association studies
Measurement: genetic association by data aggregation from genome-wide association and other genetic association studies

Genes (48):
HPS6, GPRC6A, SLC45A2, OXER1, FRMD7, MITF, MRGPRX4, DTNBP1, DCT, HPS5, HPS3, TFF1, FGL1, AP3B1, CACNA1F, LGR6, INS, SLC24A4, HPS1, AGFG1, GPR143, TYRP1, BLOC1S3, EPG5, SLC24A5,
LPAR3, OCA2, BLOC1S6, TCOF1, MC1R, FZD4, TBL1Y, AP3D1, SLC38A8, RAB27A, TYR, RTEL1, MRGPRX3, LYST, EDNRB, MRGPRX1, IDS, HPS4, PLXNA2, MYEF2, GPR151, PAX6, LRMDA

Gene set: Albinism
An abnormal reduction in the amount of pigmentation (reduced or absent) of skin, hair and eye (iris and retina). (Human Phenotype Ontology, HP_0001022)
Link: https://www.disgenet.org/browser/0/1/0/C0001916
